Relations of Homo sapiens HTR3A in MSigDB transcription factor motif sets, through Pathway Commons

HTR3A has its expression controlled by FOXO4; REPIN1; TCF3.